# von Willebrand disease type 2N

Organism: Homo sapiens
Source: GenCC gene-disease validity submissions

Genes (1):
- VWF (von Willebrand factor): supportive (autosomal recessive, Orphanet) PMID:20301765

Identifier: MONDO:0015631
